# Intrauterine Retardation

Organism: Homo sapiens
Source: Harmonizome dataset DisGeNET Gene-Phenotype Associations
Set type: phenotype
Association: gene-phenotype associations curated from genetic association studies
Measurement: genetic association by data aggregation from genome-wide association and other genetic association studies

Genes (39):
- ALG1 (ALG1 chitobiosyldiphosphodolichol beta-mannosyltransferase)
- DARS1 (aspartyl-tRNA synthetase 1)
- SOX4 (SRY-box transcription factor 4)
- POMT1 (protein O-mannosyltransferase 1)
- PNPO (pyridoxamine 5'-phosphate oxidase)
- HDAC8 (histone deacetylase 8)
- OTUD6B (OTU deubiquitinase 6B)
- GNAS (GNAS complex locus)
- GMNN (geminin DNA replication inhibitor)
- CTNNB1 (catenin beta 1)
- ABL1 (ABL proto-oncogene 1, non-receptor tyrosine kinase)
- ASXL1 (ASXL transcriptional regulator 1)
- PHIP (PHIP subunit of CUL4-Ring ligase complex)
- CLCNKB (chloride voltage-gated channel Kb)
- QRICH1 (glutamine rich 1)
- KMT2A (lysine methyltransferase 2A)
- DYNC2H1 (dynein cytoplasmic 2 heavy chain 1)
- GALC (galactosylceramidase)
- NIPBL (NIPBL cohesin loading factor)
- DHCR7 (7-dehydrocholesterol reductase)
- ABCD1 (ATP binding cassette subfamily D member 1)
- CHD7 (chromodomain helicase DNA binding protein 7)
- MAGEL2 (MAGE family member L2)
- KCNMA1 (potassium calcium-activated channel subfamily M alpha 1)
- EFTUD2 (elongation factor Tu GTP binding domain containing 2)
- SCN4A (sodium voltage-gated channel alpha subunit 4)
- IFIH1 (interferon induced with helicase C domain 1)
- TRIP12 (thyroid hormone receptor interactor 12)
- COG4 (component of oligomeric golgi complex 4)
- KLC4 (kinesin light chain 4)
- HNRNPK (heterogeneous nuclear ribonucleoprotein K)
- COG7 (component of oligomeric golgi complex 7)
- ALDH18A1 (aldehyde dehydrogenase 18 family member A1)
- DYRK1A (dual specificity tyrosine phosphorylation regulated kinase 1A)
- CUL7 (cullin 7)
- TULP1 (TUB like protein 1)
- GRIN2B (glutamate ionotropic receptor NMDA type subunit 2B)
- CLASP1 (cytoplasmic linker associated protein 1)
- PRMT7 (protein arginine methyltransferase 7)

Link: https://www.disgenet.org/browser/0/1/0/C1386048
